Organism: Homo sapiens
Source: Gene Ontology annotations
Aspect: biological process
Evidence codes: IEA electronic annotation; ISS sequence or structural similarity

Genes annotated directly (2):
- SPRED3 (sprouty related EVH1 domain containing 3): involved in, ISS
- FOXE3 (forkhead box E3): involved in, IEA; ISS PMID:16199865

Genes annotated directly: involved in, ISS; IEA (4):
SPRED1, SPRED2, SPRY1, SPRY2

GO term: negative regulation of lens fiber cell differentiation
Any process that stops, prevents or reduces the frequency, rate or extent of lens fiber cell differentiation.
Identifier: GO:1902747
Synonyms: down regulation of lens fiber cell differentiation; down regulation of lens fibre cell differentiation; down-regulation of lens fiber cell differentiation; down-regulation of lens fibre cell differentiation; downregulation of lens fiber cell differentiation; downregulation of lens fibre cell differentiation
Parent terms: is a negative regulation of epithelial cell differentiation; is a negative regulation of multicellular organismal process; is a regulation of lens fiber cell differentiation
Regulates: negatively regulates lens fiber cell differentiation
